Organism: Homo sapiens
Source: Human Phenotype Ontology gene annotations

Genes with this phenotype in their diseases (15):
- TPM2 (tropomyosin 2): Cap myopathy (ORPHA:171881, occasional)
- TRDN (triadin): catecholaminergic polymorphic ventricular tachycardia 1 (OMIM:604772, 3/6)
- SGCD (sarcoglycan delta): dilated cardiomyopathy 1L (OMIM:606685)
- SOX17 (SRY-box transcription factor 17): primary pulmonary hypertension 7 (OMIM:621248, 1/7)
- CASQ2 (calsequestrin 2): catecholaminergic polymorphic ventricular tachycardia 1 (OMIM:604772, 3/6)
- DES (desmin): dilated cardiomyopathy 1I (OMIM:604765, 2/4)
- NEXN (nexilin F-actin binding protein): autosomal recessive dilated cardiomyopathy 2M (OMIM:621261, 1/1)
- MYPN (myopalladin): Cap myopathy (ORPHA:171881, occasional)
- SCN5A (sodium voltage-gated channel alpha subunit 5): dilated cardiomyopathy 1E (OMIM:601154)
- PLN (phospholamban): dilated cardiomyopathy 1P (OMIM:609909)
- LIMS2 (LIM zinc finger domain containing 2): autosomal recessive limb-girdle muscular dystrophy type 2W (OMIM:616827)
- TKFC (triokinase and FMN cyclase): triokinase and FMN cyclase deficiency syndrome (OMIM:618805, 1/4)
- RYR2 (ryanodine receptor 2): catecholaminergic polymorphic ventricular tachycardia 1 (OMIM:604772, 3/6)
- JPH2 (junctophilin 2): cardiomyopathy, dilated, 2E (OMIM:619492, 1/1)
- TPM3 (tropomyosin 3): Cap myopathy (ORPHA:171881, occasional)

Further genes annotated to more specific terms (10):
ABCC9, ALPK3, CACNA1S, CSRP3, DSP, GABRA3, JUP, KCNE3, KCNJ18, SCN4A

Phenotype: Reduced systolic function
Identifier: HP:0006673
Parent terms: is a Abnormal cardiovascular system physiology
Child terms with annotated genes: Impaired myocardial contractility (10)
